microRNA set: regulation of mitotic centrosome separation
Species: Homo sapiens
Database: miEAA, miRPathDB GO Biological process mature

microRNAs (2):
hsa-miR-92a-3p, hsa-miR-6074
